Transcription factor: PITX3 (paired like homeodomain 3)
Species: Homo sapiens
Database: ChEA3 tissue library, liver
Content: genes co-expressed with the factor in samples of this tissue

Co-expressed genes (300):
RP11-700P18.2, RP11-63K6.4, RP11-146F11.2, UBE2V1P11, OR4F8P, RP4-706A16.3, AC079325.5, GGTLC1, LDHAL6DP, RPL3P13, ESX1, BCAS2P1, EIF4BP4, RPL5P21, RP11-51L5.2, DNASE2B, AC006026.1, RP11-419N10.5, TPT1P6, RPL39P34, TMSB4XP1, HMGA1P5, DBIP2, U51561.1, AC009474.2,
AC108448.2, DCLRE1CP1, RP11-585F1.8, RP11-746M1.8, OR1F12P, KRTAP5-5, RP11-392E22.3, MTND1P22, MTND3P21, HNRNPA1P63, AC092610.12, EIF5AP4, RPL23AP41, MRRFP1, OR52B3P, RPSAP61, UTF1, CH17-124M20.1, AP000349.1, AP000349.2, CTB-47B8.1, KRT18P50, AC079741.2, RP11-20O24.4, BTNL2,
CNN2P9, RP11-26H16.4, RP11-147K6.1, DMRTC1, RP11-152F13.10, ATF4P3, DGKZP1, PPP1R2P6, TRBV4-1, CYP1D1P, IGLJ1, TXNP5, MAP2K4P1, RP11-351O1.3, RP11-730A19.7, ST13P13, ATP5MC2P4, TPT1P7, AC006195.2, CTC-340A15.1, RP11-130L8.3, CCL1, RP11-14K2.1, RAC1P3, BRAFP1,
RP13-228J13.5, DEFT1P, TCF15, PHF5A, GMPSP1, FUNDC2P4, SCT, RPL5P10, RP11-159H22.1, RPL5P12, RPL5P5, RP11-565J7.1, RP11-75A9.3, MTND6P24, CTC-360J11.4, RP11-416A17.1, CTD-2022H16.3, AC010878.3, OR52U1P, RP1-159M24.1, ADH5P4, RPL9P31, FAM180A, RPL3P4, RNF126P1,
RP11-357K9.2, GTF2IP5, RP11-139K1.2, RPL36AP43, EEF1B2P3, STRA8, LL0XNC01-240C2.1, SPACA5, RP11-386I14.2, PM20D1, AC108463.2, RPL15P2, RPS4XP20, SLC25A5P2, TREX2, RP11-1029M24.1, RP11-481H12.1, CRYBA1, KCNK7, RP11-79D8.2, TRBJ2-6, DUSP8, GAPDHP52, KRTAP5-1, RPL5P3,
DNAI7, RPRML, ARL4AP2, SLC5A7, AC013404.1, C1QTNF4, OR52T1P, ZSCAN1, RP11-163O19.8, CYP3A51P, RP11-494O16.3, UGT1A7, TRBV5-1, RP11-467I20.3, RP11-343B22.2, RP11-458F8.1, RP5-1052I5.2, RP11-724O16.1, RPL5P34, RP11-1042B17.1, C19orf18, GALP, PRSS44P, RPL5P27, RP5-1132H15.3,
ADGRB3, MTCP1, SLC37A3, HNRNPA1P61, SLC25A5P3, KAT5, ARTN, CCDC160, CFAP61, RP11-446E24.4, PODN, RPL3P9, SGCA, RP11-434D2.10, SOWAHD, FCF1P7, RP11-1070B7.2, SYNDIG1, CABCOCO1, RPL5P28, AANAT, BCL7B, AC008155.1, ELOCP19, AC016734.2,
PTGES3P1, RP11-360D2.2, RP11-397E7.1, RPL12P4, RPL3P5, RPL35P5, RP11-46A10.6, PIM3, RPL36AP13, ACR, RP5-849H19.2, GPR26, TMEM240, RPL6P30, RPS2P55, CHCHD2P9, HAUS7, HRAS, DCLK2, JTBP1, RPS24P12, MYOZ3, PLEKHA3P1, KCNK13, SPDYE17,
C20orf202, PTN, GPR3, ZCCHC3, RPS3AP5, RPS3AP6, POLR3F, C6orf52, GZF1, EIF4A1P7, RP11-428P16.2, RPL23AP61, RBM22, CLVS1, PLP1, RPL18AP3, FAM199X, NKRF, XXBAC-BPG181M17.5, AC009245.3, RPL4P2, NEDD9, EEF1GP8, RP11-40F6.1, KRT18P2,
CH507-216K13.1, RGS8, CPNE2, RP11-568A7.1, ARHGDIG, ZNF416, EEF1B2P6, CRYGN, TBC1D20, RP11-432N13.2, CTC-441N14.4, AC009065.1, PSMF1, SNX16, GNG5B, RP4-781L3.1, RPL3P10, LYARP1, RBM44, ZNF653, BRD1, UBE2A, HSPB1P2, GEMIN8P4, ATP6AP2,
IMPDH1P10, OLFM5P, ACTR1A, SOX15, NRL, ZDHHC6, MTRNR2L2, RP11-718B12.5, RPL5P9, RP11-544A12.5, PFDN5, ELK1, RPL5P6, POLR3H, PAICSP5, FOXD4, ART5, TMEM14C, LDB3, PRRT1, NAGA, OR52K3P, GPR34, RPF1, H2AZP6,
RAB41, TMIE, RPS4XP2, RP11-170M17.2, SMARCAL1, RP13-672B3.2, CCDC110, ARRDC5, TPT1P9, CIMIP2C, SERBP1P1, TRBV20-1, HHIPL1, PGBD3, RPL5P26, CHRNA10, RP11-36C20.1, AGK, FDPSP5, RP11-259G18.1, RPL7P23, AC104843.3, SLC25A43, RPSAP9, NAA20
